# zavondemstat

Organism: Homo sapiens
Source: Probes & Drugs

Targets (6):
- KDM6B (lysine demethylase 6B): inhibitor; biochemical pActivity 5.5
- KDM4E (lysine demethylase 4E): biochemical pActivity 6.57
- KDM4D (lysine demethylase 4D): inhibitor; biochemical pActivity 7.3
- KDM4A (lysine demethylase 4A): inhibitor; biochemical pActivity 7.1
- KDM4B (lysine demethylase 4B): inhibitor; biochemical pActivity 7.24
- KDM4C (lysine demethylase 4C): inhibitor; biochemical pActivity 6.5
